# PD135783

Organism: Homo sapiens
Source: Probes & Drugs

Targets (4):
- F2 (coagulation factor II, thrombin): biochemical pActivity 4.66
- PLAT (plasminogen activator, tissue type): biochemical pActivity 4.82
- PLAU (plasminogen activator, urokinase): covalent; biochemical pActivity 8.3
- PLG (plasminogen): biochemical pActivity 4.82
